Gene list: MP_FUSED_SOMITES
Species: Mus musculus
Database: MSigDB 2026.2.Mm, Mammalian Phenotype Ontology
Description: a defect in which there is an appearance of a single enlarged somite resulting from partial or complete fusion of the two somitic anlage
Exact source: MP:0011733

Members (11):
- Cripto (cripto, EGF-CFC family member)
- Foxa2 (forkhead box A2)
- Foxh1 (forkhead box H1)
- Hes7 (hes family bHLH transcription factor 7)
- Ldb1 (LIM domain binding 1)
- Mib1 (MIB E3 ubiquitin protein ligase 1)
- Nodal (nodal growth differentiation factor)
- Otx2 (orthodenticle homeobox 2)
- Pofut1 (protein O-fucosyltransferase 1)
- Tbx6 (T-box 6)
- Vangl2 (VANGL planar cell polarity 2)
